# Ventricular familial preexcitation syndrome

Organism: Homo sapiens
Source: Enrichr library Rare Diseases AutoRIF ARCHS4 Predictions
Set type: genes associated with a disease
Resource: https://amp.pharm.mssm.edu/geneshot/

Genes (200):
MAPKAPK2, SCAF1, KIF13A, SGCG, UNC45B, ADCY6, ACADVL, NRAP, SLC12A7, BAG6, KIF1C, NOP9, CORO6, MYZAP, RBM24, REPIN1, ZC3H7B, DLST, AP3D1, STRN4, RTEL1, SELENON, HRC, MYO18A, TMEM127,
SYNPO2L, ZBTB47, MMP15, XIRP1, PERM1, HTT, NKX2-5, BSG, MAP4, MYO1C, CMYA5, SVIL, RAD23B, SNTA1, ZDHHC5, KDM5C, SYNPO, HADHB, ANKRD52, TRIM63, NEBL, CARM1, SMPX, CAPNS1, MGAT4B,
PRRC2A, INTS1, TOM1L2, TNNT2, MFN2, MYOM1, GPD1L, GANAB, NDST1, RAPGEF1, PPP1R12C, LMOD2, ABL1, MYO18B, ARHGEF11, CSRP3, FLII, ZNF865, MYL3, CLUH, USP19, EEF2, PTPA, NFE2L1, FAM120A,
CKMT2, WDTC1, SLC39A7, PLCB3, NMRK2, DVL1, SMG5, NACC1, SLC4A2, RYR2, BLTP2, NCOR2, HSPB8, LDHD, PLXNB2, SORBS1, GCN1, ZNF768, APH1A, MYOM3, ANKRD1, SLC25A4, PHRF1, RHOQ, SRF,
TECRL, SRL, RXRA, PKP2, TNNC1, ADIPOR2, FBXL19, FHL2, HDLBP, FABP3, POPDC2, PDE4DIP, SLC41A1, MYOM2, INPP5J, TCAP, CLIC5, HIRA, UPF1, SMYD1, KHSRP, SLC12A4, HSPB6, HHATL, DAG1,
GNB2, ADPRHL1, MYOZ2, NPY6RP, NEURL4, LONP1, CTNNA1, MB, HSPB7, SLC4A3, OBSCN, ADCY5, PDLIM5, GAA, NUCB1, SEC16A, CDC42BPB, DES, STYXL2, MAST2, PALM2AKAP2, PACSIN3, ACTN2, LAMA2, LAMB2,
DVL3, MLEC, NPLOC4, P4HB, HUWE1, GTF3C1, TRIM28, TNNI3, TBC1D9B, INPPL1, ITGA7, EIF4G1, ILRUN, FBXO40, PLN, TPCN1, ARHGAP35, CLPTM1, TAOK2, OGDH, PPP1R12B, PACSIN2, ACO2, PTP4A3, ALPK3,
DNM2, ERF, TRIM54, FITM1, CASQ2, TMEM63B, CERS2, JPH2, C14orf180, PRKACA, ABCD1, FHOD3, FYCO1, LDB3, TSPAN9, ACSS2, AP1B1, PRR12, PLEKHM2, SENP3, MYBPC3, SBF1, TSHR, ESRRA, ATP2A2
